Organism: Mus musculus
Source: miEAA, GO Annotations indirect mature

microRNAs (39):
mmu-miR-1195, mmu-miR-7b-5p, mmu-miR-190a-5p, mmu-miR-7a-5p, mmu-miR-877-3p, mmu-miR-20b-5p, mmu-miR-19b-3p, mmu-miR-93-5p, mmu-miR-3065-5p, mmu-miR-134-5p, mmu-miR-17-5p, mmu-miR-3064-5p, mmu-miR-425-5p, mmu-miR-1199-5p, mmu-miR-301a-3p, mmu-miR-3087-3p, mmu-miR-19a-3p, mmu-miR-181a-5p, mmu-miR-340-5p, mmu-miR-20a-5p, mmu-miR-10a-3p, mmu-miR-9-5p, mmu-miR-130a-3p, mmu-miR-291b-3p, mmu-miR-130b-3p,
mmu-miR-380-3p, mmu-miR-106a-5p, mmu-miR-721, mmu-miR-301b-3p, mmu-miR-122-5p, mmu-miR-21a-5p, mmu-miR-129-1-3p, mmu-miR-149-5p, mmu-miR-3085-3p, mmu-miR-15a-5p, mmu-miR-3089-5p, mmu-miR-27a-5p, mmu-miR-106b-5p, mmu-miR-129-2-3p

microRNA set: negative regulation of transcription by competitive promoter binding (GO:0010944)
